Organism: Mus musculus
Source: Enrichr library Allen Brain Atlas
Set type: genes expressed above or below the brain average in a brain structure
Resource: http://www.brain-map.org/

Up-regulated or higher (301):
Acrv1, Actl7b, Adam28, Adamts2, Adcyap1, Adm, Afm, Aida, Ankrd34a, Anks6, Anxa1, Arhgap6, Armc7, Armcx3, Arpc1b, Art4, Asb15, Atoh1, Avpr1a, AW554918, Baiap2l2, Bdnf, Bet1, Bgn, Birc3,
Bmp10, Bpifa3, Brca1, Brd1, Btf3l4, C11ORF86, C1galt1, C1ORF146, C1qtnf6, C2ORF49, C2ORF80, C4ORF33, C6ORF211, C9ORF171, Cabp4, Capn9, Caps2, Carf, Catsper3, Ccdc127, Ccne2, Cd163, Cd180, Cd19, Cd320,
Cd44, Cd74, Cdc14a, Cdc42ep5, Cdca7, Cdhr2, Cdk20, Cenpn, Cenpq, Ces4a, Chad, Chaf1b, Chit1, Chrdl1, Chrm5, Chrnb1, Chtf18, Cish, Ckap2l, Clcc1, Cldn7, Cnga2, Col11a1, Col19a1, Col1a2,
Col4a1, Col4a2, Colec12, Commd8, Cop1, Cp, Cpa5, Cpxm1, Creb3l3, Crebzf, Crip3, Crtc3, Crybg2, CSHL1, Csn2, Cst11, Cst5, Cth, Ctxn2, Cybb, Cpn1, Dcdc5, Dennd2b, Dennd4b, Des,
Dmrtb1, Dnajb13, Dppa4, Dpy19l2, Dusp2, Efcab5, Egf, Emg1, Eml6, Emp3, Enpp1, Epcam, Ephb1, Ephx3, Epo, Erg, Fah, Fam161b, Fam181b, Fcer1g, Fgb, Fgf15, Fgf21, Fhl5, Fmod,
Foxa1, Foxl1, Foxm1, G6pc1, Gabrp, Galnt1, Gbp5, Gdpd3, Ghdc, Ghrhr, Gk2, Gpr22, Gsta3, H2az2, Hacd1, Heca, Hgd, Hhat, Hif1a, Hjv, Hmgcs2, Hoxd10, Hpx, Hspa13, Hyal1,
Igbp1, Igf2, Igsf1, Il1rn, Il6ra, Ints3, Isl2, Itln1, Jph2, Kcng2, Kcnh8, KIAA0391, Lad1, Lair1, Lgals3, Lin28b, Tgs1, LOC81691, Lrch1, Lrit2, Mapk1ip1l, Mb, Mbd3l1, Mcm3, Me2,
Mepce, Mpzl2, Mpzl3, Mrc1, Ms4a8a, Mst1, Mtx2, Muc13, Myh7, Mylk, Myom1, Myot, Myoz1, Nfil3, Nhlh1, Nhlh2, Nipsnap3a, Nkg7, Nlrc4, Nmral1, Nmrk1, Noxa1, Noxo1, Nrp2, Ntsr1,
Nup155, Nupr1, Nutf2, Nyx, Oasl2, Or1q1, Or51i1, Or52h1, Parvg, Pcdha2, Pdgfrb, Phospho2, Pilra, Pitx2, Pla2g4c, Pla2r1, Plaat1, Plac8, Plekhf2, Plscr3, Pnpla2, Pold2, Ppm1n, Prap1, Prdm9,
Prom2, Prss50, Ptcra, Ptgds, Ptger1, Pwp1, Pyy, Rab30, Rab44, Rbl1, Rgs1, Rhoc, Rnase4, Rnf135, Rnf213, Rpp21, Rps27l, Rrh, Rwdd4a, Ryr3, S100a6, Samhd1, Scamp4, Scn7a, Selp,
Senp7, Serpina12, Wbp4, Shcbp1, Sirt4, Slc16a10, Slc5a11, Slc6a3, SLCO1A2, Smad5, Smpd2, Smtnl2, Snx4, Spaca7, Spata9, Spink1, Stab1, SULT1C3, Syk, Tacr3, Tapbpl, Tbrg4, Tbx6, Tdrd7, Tm9sf4,
Tmem145, Tmem209, Tmem79, Tmem89, Tmprss11a, Tmprss11d, Tmtc4, Traf3ip2, Ttll12, Twist2, Twsg1, Upk1b, Ush2a, Usp37, Vtn, Vwa1, Wdr55, Wt1, Ydjc, Ythdf2, Zbp1, Zdhhc4, Zfp354a, Zfp518b, Zfp879,
ZNF454

Down-regulated or lower (300):
Abhd6, Abo, Acadm, Acox3, Adcy1, Add3, Angel1, Angptl4, Ankrd7, Apcs, Asprv1, Asxl1, Atg14, Atp6v1e2, Atp8b3, Barx1, Bcl7a, Btbd2, C10ORF107, C16ORF46, C16ORF74, C2ORF43, C2ORF54, C4ORF22, C8a,
C8g, Capg, Ccdc110, Ccdc121, Ccdc60, Ccdc87, Ccdc88a, Ccdc93, Cd40lg, Cd70, Cdc37, Cdh24, Cdhr5, Cdk8, Cdkl3, Cdkn2a, Cdon, Cenpt, Cfap184, Cfap53, Chchd7, Chst2, Clcnka, Cndp2, Cplx1,
Cpne4, Crim1, Csad, Cul9, Cyb5r2, Cyth2, Dact1, Dcbld2, Ddit4, Ddx28, Ddx46, Dek, Dgki, Diaph1, Dixdc1, Dnaaf5, Dnai1, Dnai2, Dnali1, Dpm1, Dpp7, Dpy19l4, Dusp18, Efhc1, Eif3h,
F2rl3, Fabp1, Fbxl15, Fcrl1, Fgfr1op2, Fstl4, Gad1, Gal3st3, Galr3, Gimap6, Gk, Glmn, Golga1, Gpatch1, Gpr135, Gpr141, Gtpbp3, Gtsf1l, Gusb, H2bc7, Hebp2, Hey1, Hey2, Hilpda, Hkdc1,
Hus1b, Ier5l, Ift122, Ift20, Iho1, Il13, Irak3, Isg20l2, Jmjd6, Kcnab1, Kcnk6, KIAA0586, KIAA1407, Sco1, Klf8, Klhdc1, Klk8, Krt36, Krt75, Lactb, Lgi1, Lin28a, Lipc, Lmnb1, Lmtk2,
LOC100652824, Lrrn4, Lrp12, Lrriq3, Lrrtm2, Lrrtm4, Ly96, Lzts1, Mageb5, Map3k15, Marchf9, Mdfic, Med20, Med22, Mefv, Mettl1, Mfap3l, Mfsd8, MGC50722, Mnat1, Mphosph10, Mreg, Mrpl53, Mrrf, Msc,
Myo3a, Myorg, Naa30, Naaladl1, Ncaph, Ndufb11, Nek11, Nek7, Nfam1, Nit1, Nmnat1, Nptx1, Nqo2, Nsmce3, Nsun7, Nup188, Oas3, Oaz3, Odad3, Oit3, Olfm4, Ormdl2, Osbpl6, Pcdhb6, Pdcd2l,
Pde10a, Pds5a, Pebp4, Peds1, Phip, Phospho1, Pigw, Pin4, Pkp2, Plekhg4, Pms2, Pnpla5, Pold3, Poldip3, Pon2, Ppil4, Ppp5c, Prdm15, Proz, Prr3, Prss46, Psmd12, Pus3, Rab4b, Ralgps1,
Rangrf, Dsc1, Rexo1, Rhobtb1, Ribc1, Ripk1, Rnaseh2b, Rnf20, Rnf4, Rpf1, Rpia, Rps6ka1, Rrp9, Rsrc1, Safb2, Sall2, Samd7, Scamp2, Sctr, SERHL2, Sgsh, Shc4, Ska1, Skp2, Slc12a9,
Slc17a7, Slc25a37, Slc25a47, Slc26a9, Slc29a2, Slc30a3, Slc35f3, Slc4a1ap, Rft1, Slc75a1, Slco2b1, Snip1, Sntn, Sorbs1, Sowahd, Srp72, Sst, Stac, Strc, Sytl1, Tab2, Taf5, Taf8, Tatdn1, Tbc1d30,
Tent4a, Tesc, Tfap2a, Thoc2, Thsd7a, Thyn1, Tmem102, TMEM110-MUSTN1, Tmem129, Tmem134, Tmem14a, Tmem151b, Tmem232, Tmem63b, Tnfrsf13b, Togaram1, Trappc3, Trim38, Tsen15, Ttc13, Ttll4, Twist1, Txnl4a, Tyw1, Ubxn4,
Ucn, Ufd1, Unc45a, Unc45b, Upk3a, Urb1, Usp44, Usp47, Vamp8, Wdfy2, Wdr62, Wdr64, Wdr82, Wnk4, Ybx2, Zbtb35, Zbtb8a, Zdhhc11, Zdhhc8, Zfand1, Zfp608, Zfp62, Zfp668, ZNF226, Zwilch

Gene set: submammillothalamic nucleus
